Relations of Homo sapiens CRK in curated interaction databases, through Pathway Commons

CRK interacts with A1BG (BIND) [PMID 12384576]; ABAT (IntAct) [PMID 17474147]; ABI1 (IntAct) [PMID 20598684]; ABL1 (BIND/IntAct/DIP/BioGRID/HPRD) [PMID 8194526, 9747873, 12097319, 12198159, 12384576, 15696159 and 9 more]; ABL2 (BIND/IntAct/BioGRID/HPRD) [PMID 8194526, 8875975, 15735735, 15886098, 17474147, 19380743 and 2 more]; ACE2 (BIND) [PMID 15791205]; ACTB (BioGRID) [PMID 19380743]; ADAM10 (BIND/IntAct) [PMID 15280379, 25036101]; ADAM17 (BIND) [PMID 15280379]; ADAM9 (BIND) [PMID 15280379]; ADGRL3 (IntAct/BioGRID) [PMID 35044719]; AFF2 (IntAct) [PMID 17474147]; AGO1 (IntAct/BioGRID) [PMID 19380743]; AGO2 (IntAct/BioGRID) [PMID 19380743]; AGPAT4 (IntAct) [PMID 17474147]; AIRE (IntAct) [PMID 17474147]; AKAP6 (IntAct) [PMID 17474147]; ANKZF1 (IntAct/BioGRID) [PMID 25814554]; ANLN (IntAct/BioGRID) [PMID 25814554]; AP2A1 (IntAct/BioGRID) [PMID 19380743]; AP2B1 (BioGRID) [PMID 19380743]; AP2M1 (IntAct/BioGRID) [PMID 19380743]; APOL5 (IntAct) [PMID 17474147]; AR (IntAct/BioGRID) [PMID 24728074]; ARAP1 (IntAct/BioGRID) [PMID 31980649, 33961781].
CRK interacts with ARHGAP17 (BioGRID/HPRD) [PMID 11431473]; ARHGAP32 (BIND/IntAct/BioGRID/HPRD) [PMID 12454018, 12819203, 31980649, 35044719]; ARHGAP42 (IntAct/BioGRID) [PMID 31980649, 33961781]; ARHGEF10 (BioGRID) [PMID 33961781]; ARHGEF11 (IntAct) [PMID 17474147]; ARHGEF5 (IntAct/BioGRID) [PMID 31980649]; ARPC1B (IntAct/BioGRID) [PMID 26496610]; ASAP1 (BIND/IntAct/BioGRID) [PMID 9819391, 15719014, 17474147, 19380743, 31980649, 33961781]; ASAP2 (IntAct) [PMID 17474147]; ASAP3 (IntAct/BioGRID) [PMID 19380743, 26871637, 33961781]; ASB9 (IntAct/BioGRID) [PMID 25814554]; ASCL4 (IntAct/BioGRID) [PMID 25814554]; ASXL2 (BioGRID) [PMID 26496610]; ATF3 (IntAct/BioGRID) [PMID 25814554]; ATIC (BioGRID) [PMID 22939629]; ATXN1 (IntAct/BioGRID/HPRD) [PMID 16713569, 23275563, 32814053]; AVIL (BioGRID/HPRD) [PMID 11287316]; BAG3 (BioGRID) [PMID 23824909]; BATF3 (IntAct/BioGRID) [PMID 25814554]; BCAR1 (IntAct/DIP/BioGRID/HPRD) [PMID 8631823, 8943292, 9581808, 9920935, 10085298, 10208419 and 24 more]; BCAR3 (IntAct/BioGRID) [PMID 31980649]; BCOR (BioGRID) [PMID 33722704]; BCR (BioGRID/HPRD) [PMID 8943292, 8978305, 19380743]; BEX5 (IntAct/BioGRID) [PMID 25814554]; BICRA (IntAct/BioGRID) [PMID 17474147, 35044719].
CRK interacts with BLNK (HPRD) [PMID 11071869]; BMX (IntAct) [PMID 17474147]; BRAF (HPRD) [PMID 11278445]; BRD4 (IntAct/BioGRID) [PMID 17474147, 32416067]; BUB1 (IntAct/BioGRID/HPRD) [PMID 16189514, 35044719]; BUD31 (BioGRID) [PMID 35831314]; C1orf94 (IntAct/BioGRID) [PMID 26871637]; C4orf17 (IntAct/BioGRID) [PMID 25814554]; C6orf141 (IntAct/BioGRID) [PMID 25814554]; CAPZA1 (IntAct/BioGRID) [PMID 31980649]; CAPZB (IntAct/BioGRID) [PMID 31980649]; CASS4 (IntAct/BioGRID) [PMID 19380743]; CAST (IntAct/BioGRID) [PMID 17474147, 26344197]; CBL (BIND/IntAct/DIP/BioGRID/HPRD) [PMID 8524328, 8621483, 8626404, 8626543, 8662998, 8683103 and 19 more]; CBLB (IntAct/BioGRID) [PMID 19380743, 25814554, 33961781]; CBLC (IntAct/BioGRID/HPRD) [PMID 10362357, 25814554]; CCDC6 (BioGRID) [PMID 9393871, 25241761, 32062451]; CCP110 (IntAct/BioGRID) [PMID 26638075]; CD2AP (IntAct/BioGRID) [PMID 31980649]; CD93 (IntAct) [PMID 17474147]; CDH1 (BioGRID) [PMID 25468996]; CDH11 (IntAct) [PMID 17474147]; CELSR2 (IntAct) [PMID 17474147]; CEP128 (IntAct/BioGRID) [PMID 26638075]; CEP19 (IntAct/BioGRID) [PMID 26638075].
CRK interacts with CEP89 (IntAct/BioGRID) [PMID 26638075]; CFTR (IntAct) [PMID 36012204]; CHTF18 (IntAct/BioGRID) [PMID 25814554]; CLNK (IntAct/BioGRID) [PMID 25814554]; CNDP2 (IntAct/BioGRID) [PMID 25814554]; CNTFR (IntAct) [PMID 17474147]; CNTNAP1 (IntAct) [PMID 17474147]; CORO1C (BioGRID) [PMID 19380743]; CORO6 (IntAct/BioGRID) [PMID 25814554]; COX6C (IntAct/BioGRID) [PMID 26496610]; CRKL (HPRD) [PMID 9546424, 9614078]; CSE1L (BioGRID) [PMID 8943292]; CSMD2 (IntAct) [PMID 17474147]; CXADR (BioGRID) [PMID 34079125]; DAB1 (BioGRID/HPRD) [PMID 15062102, 15316068]; DCBLD1 (BioGRID) [PMID 33961781]; DCP1A (IntAct/BioGRID) [PMID 31980649]; DCP2 (IntAct/BioGRID) [PMID 31980649, 33961781]; DDR1 (IntAct) [PMID 22057045]; DDX3X (BioGRID) [PMID 19380743]; DDX41 (IntAct) [PMID 17474147]; DDX5 (BioGRID) [PMID 19380743]; DDX6 (IntAct/BioGRID) [PMID 19380743, 31980649]; DHX9 (BioGRID) [PMID 22939629]; DKKL1 (IntAct) [PMID 17474147].
CRK interacts with DLGAP1 (IntAct) [PMID 17474147]; DLGAP2 (IntAct) [PMID 17474147]; DLGAP3 (IntAct) [PMID 17474147]; DLGAP4 (IntAct) [PMID 17474147]; DLX4 (IntAct) [PMID 17474147]; DNAJA3 (BioGRID) [PMID 19380743]; DNM2 (IntAct) [PMID 17474147]; DOCK1 (IntAct/DIP/BioGRID/HPRD) [PMID 8657152, 8662907, 10559471, 11146654, 11369773, 12615911 and 7 more]; DOCK3 (IntAct/HPRD) [PMID 10854253, 17474147]; DOCK5 (IntAct/BioGRID) [PMID 27669437, 31980649, 33961781, 35044719]; DOK1 (BioGRID) [PMID 22974441]; DOK2 (IntAct/BioGRID) [PMID 25814554]; DOK3 (IntAct/BioGRID) [PMID 25814554]; DOK4 (BIND/HPRD) [PMID 12730241]; DOK7 (IntAct/BioGRID) [PMID 25814554]; DPPA4 (IntAct/BioGRID/HPRD) [PMID 16189514, 26871637]; DSC1 (BioGRID) [PMID 19380743]; DTX1 (IntAct) [PMID 17474147]; DUSP15 (IntAct) [PMID 17474147]; EDC3 (IntAct/BioGRID) [PMID 31980649]; EDC4 (IntAct/BioGRID) [PMID 19380743, 31980649, 33961781]; EEF1A1 (BioGRID) [PMID 19380743]; EFS (IntAct/BioGRID) [PMID 8647432, 17474147]; EGFR (BIND/IntAct/BioGRID/HPRD) [PMID 9617486, 9642287, 10595738, 11278445, 16273093, 16729043 and 5 more]; ELK1 (IntAct/BioGRID) [PMID 25814554].
CRK interacts with ELK3 (IntAct/BioGRID) [PMID 26871637]; ELMO1 (BioGRID) [PMID 33961781]; ELMO2 (IntAct/BioGRID) [PMID 31980649, 33961781]; ELMO3 (IntAct/BioGRID) [PMID 31980649]; EPB41L3 (IntAct) [PMID 17474147]; EPHA3 (BioGRID/HPRD) [PMID 11870224]; EPHB2 (BioGRID) [PMID 10644995]; EPHB3 (BIND/BioGRID/HPRD) [PMID 9674711]; EPHB6 (HPRD) [PMID 11466354]; EPS15 (IntAct/BioGRID/HPRD) [PMID 7797522, 19380743, 31980649, 33961781]; EPYC (IntAct/BioGRID) [PMID 25814554]; ERBB2 (IntAct/BioGRID) [PMID 16273093, 22973453]; ERBB3 (IntAct/BioGRID) [PMID 16273093, 22973453]; ERBB4 (BIND/BioGRID/HPRD) [PMID 16729043, 22973453]; ESD (IntAct/BioGRID) [PMID 25814554]; EXTL3 (IntAct) [PMID 17474147]; EYA3 (IntAct/BioGRID) [PMID 25814554]; F2RL2 (IntAct) [PMID 17474147]; FAM110B (IntAct/BioGRID) [PMID 35044719]; FANCA (IntAct) [PMID 17474147]; FASLG (IntAct/BioGRID) [PMID 19807924]; FASTK (IntAct) [PMID 17474147]; FCGR2B (IntAct) [PMID 17474147]; FCGR2C (IntAct) [PMID 17474147]; FER (IntAct/BioGRID) [PMID 25814554].
CRK interacts with FGFR1 (IntAct/BioGRID/HPRD) [PMID 10464310, 25241761]; FGFR4 (IntAct/BioGRID) [PMID 35384245]; FHOD1 (BIND) [PMID 12384576]; FLACC1 (IntAct/BioGRID) [PMID 26871637]; FLNA (IntAct/BioGRID) [PMID 17474147, 25241761]; FLNB (IntAct) [PMID 17474147]; FLNC (IntAct) [PMID 17474147]; FLT1 (IntAct/BioGRID/HPRD) [PMID 9722576, 23397142]; FLT3 (IntAct) [PMID 28086240]; FRS2 (BioGRID/HPRD) [PMID 10092678, 11278445]; FSTL1 (IntAct/BioGRID) [PMID 25814554]; FUBP1 (BioGRID) [PMID 22939629]; FYB1 (IntAct) [PMID 22074159]; FYN (HPRD) [PMID 9837978]; GAB1 (IntAct/BioGRID/HPRD) [PMID 12138161, 19380743, 24728074]; GAB2 (BioGRID) [PMID 19380743]; GABBR1 (IntAct) [PMID 17474147]; GABPB2 (IntAct/BioGRID) [PMID 25814554]; GAREM1 (IntAct/BioGRID) [PMID 25814554, 35044719]; GBF1 (BioGRID) [PMID 31519766]; GCFC2 (IntAct) [PMID 17474147]; GFPT1 (BioGRID) [PMID 26344197]; GGA3 (BioGRID) [PMID 21664574]; GHR (IntAct) [PMID 17474147]; GP9 (IntAct) [PMID 17474147].
CRK interacts with GRB2 (IntAct/BioGRID/HPRD) [PMID 8662907, 8810325, 10962563, 10970810, 11071869, 19380743]; GRIN2D (IntAct) [PMID 17474147]; GRIP2 (IntAct) [PMID 17474147]; GRP (IntAct) [PMID 10660596]; H1-3 (BioGRID) [PMID 26496610]; H1-4 (IntAct) [PMID 26496610]; HABP4 (IntAct/BioGRID) [PMID 25814554]; HDAC1 (BioGRID) [PMID 34709266]; HEXA (IntAct) [PMID 17474147]; HLA-B (IntAct) [PMID 17353931]; HNRNPR (IntAct) [PMID 17474147]; HSH2D (IntAct/BioGRID) [PMID 25814554]; HSP90AB1 (BioGRID) [PMID 19380743]; HSPA1A (BioGRID) [PMID 19380743, 31980649]; HSPA1B (IntAct/BioGRID) [PMID 19380743, 31980649]; HSPA1L (BioGRID) [PMID 19380743]; HSPA5 (IntAct/BioGRID) [PMID 19380743, 31980649]; HSPA6 (BioGRID) [PMID 19380743]; HSPA7 (BioGRID) [PMID 19380743, 31980649]; HSPA8 (IntAct/BioGRID) [PMID 19380743, 31980649]; HSPA9 (IntAct/BioGRID) [PMID 19380743, 31980649]; HSPB1 (IntAct/BioGRID) [PMID 22939629, 31980649]; HSPBP1 (BioGRID) [PMID 19380743]; HTT (IntAct) [PMID 32814053]; HUWE1 (BioGRID) [PMID 25147182].
CRK interacts with ID4 (IntAct) [PMID 17474147]; IFITM3 (BioGRID) [PMID 34709727]; IFNA1 (IntAct) [PMID 31585087]; IFNA13 (IntAct) [PMID 31585087]; IFT140 (IntAct/BioGRID) [PMID 25814554]; IGF1R (IntAct/HPRD) [PMID 15522217]; IKZF3 (IntAct/BioGRID) [PMID 27107012]; INF2 (IntAct/BioGRID) [PMID 26496610]; INO80E (IntAct/BioGRID) [PMID 25814554]; INPP5D (IntAct/BioGRID) [PMID 35044719]; INPPL1 (IntAct/BioGRID) [PMID 19380743]; INSR (IntAct/HPRD) [PMID 15522217]; IQCE (IntAct/BioGRID) [PMID 35044719]; IRS4 (IntAct/BioGRID/HPRD) [PMID 9614078, 11316748]; ISG20L2 (IntAct) [PMID 17474147]; ISL1 (IntAct/BioGRID) [PMID 25814554]; ITGB5 (HPRD) [PMID 11146654]; IVL (IntAct/BioGRID) [PMID 35044719]; IVNS1ABP (IntAct/BioGRID) [PMID 31980649]; KAT6A (IntAct/BioGRID) [PMID 26496610]; KBTBD4 (BioGRID) [PMID 33417871]; KCNJ3 (IntAct/BioGRID) [PMID 35044719]; KCTD13 (IntAct/BioGRID) [PMID 25814554]; KCTD17 (IntAct/BioGRID) [PMID 25814554]; KDM1A (BioGRID) [PMID 34709266].
CRK interacts with KDR (IntAct/BioGRID/HPRD) [PMID 15051508, 23397142]; KHDRBS1 (IntAct/BioGRID) [PMID 1545818, 7537265, 11278465]; KIF22 (IntAct) [PMID 17474147]; KIT (IntAct/BioGRID/HPRD) [PMID 9092574, 9233773, 12878163, 24728074]; KLF15 (IntAct/BioGRID) [PMID 25814554]; KLHL20 (BioGRID) [PMID 25814554]; KMT2B (IntAct) [PMID 17474147]; KMT2E (IntAct/BioGRID) [PMID 35044719]; KRT1 (BioGRID) [PMID 19380743]; KRT10 (BioGRID) [PMID 19380743]; KRT12 (BioGRID) [PMID 19380743]; KRT14 (BioGRID) [PMID 19380743]; KRT15 (BioGRID) [PMID 19380743]; KRT16 (BioGRID) [PMID 19380743]; KRT17 (BioGRID) [PMID 19380743]; KRT19 (BioGRID) [PMID 19380743]; KRT2 (BioGRID) [PMID 19380743]; KRT24 (BioGRID) [PMID 19380743]; KRT3 (BioGRID) [PMID 19380743]; KRT4 (BioGRID) [PMID 19380743]; KRT5 (BioGRID) [PMID 19380743]; KRT6A (BioGRID) [PMID 19380743]; KRT6B (BioGRID) [PMID 19380743]; KRT73 (BioGRID) [PMID 19380743]; KRT76 (BioGRID) [PMID 19380743].
CRK interacts with KRT77 (BioGRID) [PMID 19380743]; KRT78 (BioGRID) [PMID 19380743]; KRT79 (BioGRID) [PMID 19380743]; KRT8 (BioGRID) [PMID 19380743]; KRT9 (BioGRID) [PMID 19380743]; LASP1 (IntAct/BioGRID) [PMID 25814554]; LCOR (IntAct/BioGRID) [PMID 26496610]; LHX8 (IntAct/BioGRID) [PMID 25814554]; LIG3 (IntAct) [PMID 17474147]; LMNA (BioGRID) [PMID 22412018]; LNX2 (IntAct/BioGRID) [PMID 27107012]; LYZ (BioGRID) [PMID 19380743]; MAGEC3 (IntAct/BioGRID) [PMID 25814554]; MAP4K1 (BIND/IntAct/BioGRID/HPRD) [PMID 9788432, 9891069, 11279207, 11432831, 17474147, 32640226]; MAP4K5 (IntAct/BioGRID/HPRD) [PMID 9788432, 10648385, 19380743, 32640226]; MAPK4 (IntAct/BioGRID) [PMID 21988832]; MAPK8 (IntAct/BioGRID/HPRD) [PMID 11432831, 16982329, 25241761]; MARF1 (BioGRID) [PMID 29395067]; MEPE (IntAct) [PMID 17474147]; MET (IntAct/BioGRID) [PMID 24728074, 24828152]; MFSD10 (HPRD) [PMID 1379745]; MICAL1 (BioGRID) [PMID 11827972]; MNDA (IntAct/BioGRID) [PMID 25814554]; MPDZ (IntAct/BioGRID) [PMID 26496610]; MPG (IntAct/BioGRID) [PMID 25814554].
CRK interacts with MRPL48 (IntAct/BioGRID) [PMID 26496610]; MYD88 (BIND) [PMID 10383454]; MYLIP (IntAct/BioGRID) [PMID 25814554]; MYO18B (IntAct) [PMID 17474147]; MYOZ2 (IntAct/BioGRID) [PMID 25814554]; NANS (BioGRID) [PMID 22939629]; NCK1 (HPRD) [PMID 9837978]; NCKIPSD (BioGRID) [PMID 19380743]; NDN (IntAct/BioGRID) [PMID 32529326]; NEDD9 (BioGRID/HPRD) [PMID 8879209, 9295052, 9497377]; NFASC (IntAct) [PMID 17474147]; NKX2-1 (IntAct) [PMID 17474147]; NPM3 (IntAct/BioGRID) [PMID 35044719]; NR5A1 (IntAct) [PMID 17474147]; NTRK1 (HPRD) [PMID 7509449]; NUFIP2 (IntAct/BioGRID) [PMID 25814554]; NUMA1 (IntAct/BioGRID) [PMID 26496610]; NXPH3 (IntAct) [PMID 17474147]; ODF2 (IntAct/BioGRID) [PMID 26638075]; OFCC1 (IntAct/BioGRID) [PMID 25814554]; OGN (IntAct) [PMID 17474147]; OPTC (IntAct) [PMID 17474147]; PAFAH1B2 (IntAct/BioGRID) [PMID 25814554]; PAG1 (IntAct) [PMID 18070987]; PALM2AKAP2 (IntAct) [PMID 17474147].
CRK interacts with PAX7 (IntAct) [PMID 17474147]; PCDHA1 (IntAct) [PMID 17474147]; PCDHA10 (IntAct) [PMID 17474147]; PCDHA11 (IntAct) [PMID 17474147]; PCDHA12 (IntAct) [PMID 17474147]; PCDHA2 (IntAct) [PMID 17474147]; PCDHA3 (IntAct) [PMID 17474147]; PCDHA5 (IntAct) [PMID 17474147]; PCDHA6 (IntAct) [PMID 17474147]; PCDHA7 (IntAct) [PMID 17474147]; PCDHA8 (IntAct) [PMID 17474147]; PCDHA9 (IntAct) [PMID 17474147]; PCM1 (BioGRID) [PMID 9393871, 25241761, 32062451]; PDGFRA (IntAct/BioGRID/HPRD) [PMID 9546424, 10733900, 25241761]; PDGFRB (BIND/IntAct/BioGRID) [PMID 2173144, 10733900]; PDIA2 (IntAct) [PMID 17474147]; PEAK1 (IntAct/DIP/BioGRID) [PMID 19380743, 20534451, 31980649, 33961781]; PEAK3 (BioGRID) [PMID 35192416]; PFN2 (BIND) [PMID 12677009]; PHACTR2 (IntAct) [PMID 17474147]; PHACTR4 (IntAct/BioGRID) [PMID 31980649]; PHC2 (IntAct/BioGRID) [PMID 25814554]; PHF21A (BioGRID) [PMID 34709266]; PHLPP1 (BioGRID) [PMID 33397691]; PIK3C2B (BioGRID) [PMID 19380743].
CRK interacts with PIK3CA (BioGRID) [PMID 19380743]; PIK3CB (IntAct/BioGRID) [PMID 19380743, 31980649]; PIK3CD (BioGRID) [PMID 19380743]; PIK3R1 (IntAct/BioGRID/HPRD) [PMID 10962563, 11071869, 11418612, 12878163, 19380743, 25241761 and 1 more]; PIK3R2 (IntAct/BioGRID) [PMID 11418612, 19380743, 25814554, 31980649]; PIK3R3 (IntAct/BioGRID) [PMID 19380743, 25814554]; PLG (BioGRID) [PMID 33961781]; PLSCR1 (IntAct/BioGRID/HPRD) [PMID 16189514]; PNMA2 (IntAct) [PMID 17474147]; POT1 (IntAct/BioGRID) [PMID 21044950]; PPFIBP2 (IntAct/BioGRID) [PMID 10688190, 19447967, 26871637, 33961781]; PPIA (IntAct/DIP) [PMID 26656091]; PPP1CA (IntAct/BioGRID) [PMID 22321011]; PPP1R12A (IntAct/BioGRID) [PMID 26496610]; PRAG1 (IntAct/BioGRID) [PMID 31980649, 33961781]; PRICKLE3 (IntAct) [PMID 17474147]; PRKACA (IntAct/BioGRID) [PMID 25814554]; PRNP (IntAct/BioGRID) [PMID 29791485]; PRPH (BioGRID) [PMID 34079125]; PRR14 (IntAct/BioGRID) [PMID 35044719]; PRRC2B (IntAct/BioGRID) [PMID 25814554]; PRRG2 (IntAct/BioGRID) [PMID 25814554]; PRX (IntAct) [PMID 17474147]; PSMC1 (IntAct/BioGRID) [PMID 25814554]; PSMC6 (IntAct/BioGRID/HPRD) [PMID 16189514, 26871637, 32296183].
CRK interacts with PTK2 (IntAct/BioGRID/HPRD) [PMID 7561682, 10085298, 11314030, 12615911, 25814554]; PTK2B (HPRD) [PMID 10329689]; PTPN1 (BioGRID) [PMID 8940134]; PTPN11 (BioGRID/HPRD) [PMID 10464310, 16729043, 19380743]; PTPN22 (IntAct/BioGRID) [PMID 35044719]; PTPN4 (IntAct/BioGRID) [PMID 21988832, 23666597]; PTPRA (BioGRID) [PMID 32062451]; PTPRH (BioGRID) [PMID 12837766]; PTTG1 (IntAct/BioGRID) [PMID 25814554]; PXN (IntAct/DIP/BioGRID/HPRD) [PMID 10085298, 12198159, 12799422, 26656091]; RAB11A (BioGRID) [PMID 37232246]; RAB2B (IntAct/BioGRID) [PMID 25814554]; RAD54L2 (IntAct/BioGRID) [PMID 35044719]; RAG1 (IntAct) [PMID 17474147]; RAP1GAP (HPRD) [PMID 11278445]; RAPGEF1 (IntAct/DIP/BioGRID/HPRD) [PMID 7512734, 7531694, 8621483, 8943292, 9546424, 9564038 and 11 more]; RCOR1 (BioGRID) [PMID 34709266]; REPS1 (HPRD) [PMID 9395447]; RET (IntAct/BioGRID/HPRD) [PMID 9393871, 10208419, 25241761, 32062451]; RGS20 (IntAct) [PMID 17474147]; RGS7 (IntAct) [PMID 17474147]; RICTOR (BioGRID) [PMID 35973513]; RIN3 (IntAct/BioGRID) [PMID 17474147, 25814554, 31413325, 32552912]; RNF41 (BioGRID) [PMID 29560723]; RNGTT (BioGRID) [PMID 19380743].
CRK interacts with RPL23 (BioGRID) [PMID 19380743]; RPP38 (IntAct) [PMID 17474147]; RPS19 (BioGRID) [PMID 19380743]; RPS25 (BioGRID) [PMID 19380743]; RPS3 (BioGRID) [PMID 19380743]; RPS5 (BioGRID) [PMID 19380743]; RRAS (IntAct) [PMID 17474147]; RTCB (IntAct/BioGRID) [PMID 25814554]; RYBP (IntAct/BioGRID) [PMID 25814554]; SASH1 (BioGRID) [PMID 30480076]; SAXO1 (IntAct/BioGRID) [PMID 25416956]; SCYL2 (IntAct/BioGRID) [PMID 31980649]; SDC3 (BioGRID) [PMID 12837766]; SEMA4D (IntAct/BioGRID) [PMID 25814554]; SEPTIN6 (IntAct/BioGRID) [PMID 25814554]; SERPINB6 (BioGRID) [PMID 19380743]; SERPINH1 (BioGRID) [PMID 22939629]; SETD9 (IntAct/BioGRID) [PMID 25814554]; SFN (BioGRID) [PMID 19380743]; SH2B1 (IntAct/BioGRID) [PMID 35044719]; SH2D2A (IntAct/BioGRID) [PMID 25814554]; SH3BP1 (BioGRID) [PMID 1379745]; SH3KBP1 (IntAct/BioGRID/HPRD) [PMID 11071869, 31980649, 35831314]; SHANK2 (IntAct) [PMID 17474147]; SHANK3 (IntAct) [PMID 17474147].
CRK interacts with SHB (BioGRID/HPRD) [PMID 10964504]; SHC1 (IntAct/BioGRID/HPRD) [PMID 8035825, 9617486, 10464310, 16729043, 19380743, 23397142]; SLC25A13 (IntAct/BioGRID) [PMID 26496610]; SNX17 (IntAct) [PMID 17474147]; SNX3 (IntAct) [PMID 17474147]; SNX7 (IntAct) [PMID 17474147]; SOCS1 (IntAct/BioGRID) [PMID 10022833, 25814554]; SOCS2 (BioGRID) [PMID 28883622]; SOCS6 (IntAct/BioGRID) [PMID 25814554]; SOS1 (IntAct/BioGRID/HPRD) [PMID 8810325, 8943292, 11071869, 17474147, 19380743, 25241761 and 3 more]; SOS2 (IntAct/BioGRID) [PMID 17474147, 19380743, 33961781]; SP1 (IntAct) [PMID 17474147]; SPATA31F1 (IntAct/BioGRID) [PMID 35044719]; SPEN (IntAct/BioGRID) [PMID 17474147, 35044719]; SPR (BioGRID) [PMID 22939629]; SPRR2A (IntAct/BioGRID) [PMID 18155796]; SRC (IntAct/BioGRID/HPRD) [PMID 10962563, 12615911, 16729043, 23397142]; SRCIN1 (BioGRID/HPRD) [PMID 14657239]; SRM (BioGRID) [PMID 26344197]; STAT4 (IntAct/BioGRID) [PMID 25814554]; STAT5A (IntAct/BioGRID/HPRD) [PMID 11097834, 25241761]; STAT5B (HPRD) [PMID 11097834, 16729043]; STK38 (IntAct/BioGRID) [PMID 31980649]; STRN4 (IntAct/BioGRID) [PMID 25814554]; SUV39H2 (IntAct) [PMID 17474147].
CRK interacts with SWSAP1 (IntAct) [PMID 31665741]; SYN1 (BioGRID/HPRD) [PMID 10899172]; SYNGAP1 (BioGRID) [PMID 35044719]; TAL1 (IntAct) [PMID 17474147]; TASOR2 (IntAct/BioGRID) [PMID 35044719]; TCAP (IntAct/BioGRID) [PMID 25814554]; TCOF1 (IntAct/BioGRID) [PMID 35044719]; TDG (IntAct/BioGRID) [PMID 25814554]; TERF2IP (IntAct/BioGRID) [PMID 21044950]; TGOLN2 (IntAct) [PMID 17474147]; THOC2 (IntAct) [PMID 17474147]; TM4SF19 (IntAct/BioGRID) [PMID 25814554]; TNK2 (IntAct) [PMID 17038317]; TP53 (IntAct/BioGRID) [PMID 25814554]; TP53BP2 (IntAct/BioGRID) [PMID 17474147, 26871637]; TPX2 (IntAct) [PMID 17474147]; TRAF6 (BIND) [PMID 10383454]; TRIM15 (BioGRID) [PMID 25450970]; TRIM25 (IntAct/BioGRID) [PMID 35044719]; TRIM39 (IntAct) [PMID 17474147]; TRIM67 (BioGRID) [PMID 36215168]; TSG101 (BioGRID) [PMID 27764233]; TTBK2 (IntAct) [PMID 19380743]; TUBA1A (BioGRID) [PMID 19380743]; TUBA1C (IntAct/BioGRID) [PMID 25814554].
CRK interacts with TUBA4B (BioGRID) [PMID 19380743]; TUBB (BioGRID) [PMID 19380743]; TUBB2A (BioGRID) [PMID 19380743]; TUBB3 (BioGRID) [PMID 19380743]; TUBB4B (BioGRID) [PMID 19380743]; TWIST2 (IntAct/BioGRID) [PMID 25814554]; TXK (IntAct/BioGRID) [PMID 32296183]; UBASH3A (IntAct/BioGRID) [PMID 19380743]; UBASH3B (IntAct/BioGRID) [PMID 19380743]; UBC (BioGRID) [PMID 19380743]; UBQLN2 (BioGRID) [PMID 33277362]; USP53 (IntAct/BioGRID) [PMID 26871637, 27107012, 32296183]; VAC14 (IntAct/BioGRID) [PMID 25814554]; VAV1 (IntAct/HPRD) [PMID 8621483, 8943292]; VAV2 (BIND) [PMID 8621483]; VPS37B (IntAct/BioGRID) [PMID 35044719]; WASF1 (HPRD) [PMID 15834156]; WASL (IntAct) [PMID 15834156]; WDR83 (IntAct/BioGRID) [PMID 25814554, 35044719]; WEE1 (BioGRID/HPRD) [PMID 11839808]; XPO1 (BioGRID/HPRD) [PMID 11839808]; XRCC6 (BioGRID) [PMID 30585729]; YWHAG (BioGRID) [PMID 19380743]; YWHAQ (BioGRID) [PMID 19380743]; YWHAZ (IntAct/BioGRID) [PMID 31980649].
CRK interacts with ZAP70 (BIND/IntAct/BioGRID/HPRD) [PMID 10419455, 16339550]; ZBTB9 (BioGRID) [PMID 33961781]; ZKSCAN5 (IntAct/BioGRID) [PMID 35044719]; ZKSCAN7 (IntAct/BioGRID) [PMID 25814554]; ZNF557 (IntAct/BioGRID) [PMID 25814554]; ZNF804A (IntAct/BioGRID) [PMID 35044719].
CRK is in a complex with BCAR1 (CORUM) [PMID 11071869, 11146654, 17038317]; CBL (CORUM) [PMID 11071869]; CDC42 (CORUM) [PMID 17038317]; CRKL (CORUM) [PMID 9546424, 11114738]; DOCK1 (CORUM) [PMID 11114738, 11146654, 16025104]; ELMO1 (CORUM) [PMID 16025104]; GRB2 (CORUM) [PMID 11071869]; PDGFRA (CORUM) [PMID 9546424, 18483217]; PIK3R1 (CORUM) [PMID 11071869]; RAPGEF1 (CORUM) [PMID 9546424, 9564038, 11114738]; SH3KBP1 (CORUM) [PMID 11071869]; SOS1 (CORUM) [PMID 11071869]; TNK2 (CORUM) [PMID 17038317].